Organism: Homo sapiens
Source: ChEA3 tissue library, retina
Content: genes co-expressed with the factor in samples of this tissue

Co-expressed genes (300):
RP11-136C24.3, ZNF596, ZNF454, CYP7B1, TRIM60P18, RP11-863K10.4, ACTG1P1, KBTBD6, ZNF214, THAP9, ZBED8, ASTE1, KCNA3, RP11-553K23.2, NRARP, TPTE2P5, OSGEPL1, MSH4, P2RY12, BTG1P1, ZBTB10, TMEM168, ADGRB3, ZNF354C, ZBTB41,
ZNF10, RP4-777O23.3, DEUP1, LRRTM3, TIGD3, RPSAP41, RP11-111F5.5, RFX3, ZNF678, N4BP2, ACMSD, RP11-342L8.2, PURG, PCM1, ANKRD20A2P, ZNF518A, AF186192.5, RBM12B, EPM2A, RGS22, ANKRD31, CDH12P2, SUGT1P3, PTGES3P2, ZNF732,
TTC23L, TAS2R20, ADGRL3, STAG1, ZNF502, IL17RB, ZKSCAN7, GXYLT1P3, STOX2, SP4, AC125232.1, ZFP2, KBTBD7, PABPC1P7, CAND1, RP11-263K4.1, ALMS1P1, ZNF189, PHIP, RP11-611L7.2, GAPDHP42, SEPSECS, MAEL, PCDHB3, AASDH,
PNPT1P1, TOP2B, ASPRV1, MAP10, NSUN3, ZNF141, ENO4, ZNF644, PTP4A2P2, RP11-203L2.3, PGBD4P3, CRBN, SLC2A3P2, SDHAP3, TAS2R10, PPIEL, CASD1, RP11-562I5.1, ZSCAN31, DCP2, TRIM13, CENPC, PTPN4, RP3-382I10.3, RMDN2,
RP3-465N24.5, TRDMT1, ZNF138, KRT17P8, PRDM13, ELMOD2, RP11-3B12.4, RP11-50E11.2, MPRIPP1, RP11-488L18.6, CNTNAP3P1, ACVR2A, ZNF680, SLCO5A1, RP11-524C21.1, CPSF6, BTNL2, CTC-563A5.4, CSTF2T, ZNF879, MEIS1, HMGB1P41, REPS1, CTD-2517O10.5, PCDHGB3,
RP11-15K19.2, RASA4CP, ZNF662, ZMYM2, ACVR2B, P2RY1, NAT8, WDR35, RSBN1, ALG10, C1QTNF3-AMACR, PRSS42P, WDR33, EIF3EP1, RMND5A, ST13P20, UBXN10, NODAL, KCNMB4, NEUROG2, MED7, BTF3P12, GUSBP9, PTPRQ, FZD3,
ZNF248, MINDY3, RP11-974F13.1, RP11-488L18.3, FAM90A1, PCDHB19P, TAFA2, PDIK1L, ZNF484, KRT18P63, TTC21B, TPTE2P1, TSPYL5, FZD5, SAMTOR, AC006994.1, RP11-477E3.2, RP11-159H10.1, OSBPL9P4, RNF144A, RP11-673D15.7, LRRIQ4, HFM1, ZFP62, RP11-183E9.2,
ZBTB44, MRPL22P1, SLC10A4, CFAP100, ABCA11P, TMEM170B, CCDC89, RP3-382I10.7, NR2E1, NPY5R, MSANTD4, SSBP2, CSRNP3, ZDHHC21, CBX5P1, NXPH2, FAM185A, RP11-98H4.4, B3GALT1, RP4-730K3.3, MRPS21P3, CTD-2195M15.1, OTUD4P1, TAS2R19, FANCF,
AC011290.5, RP11-712B9.6, LCORL, PHB1P4, ZNF704, ZNF197, ADH1A, AC007000.10, HMGB1P35, RP11-111H13.1, ZBED8L, PCDHGA5, GPR22, SPATA31H1, TET1, AKT3, AP000889.1, CREB1, RPL17P19, VDAC2P2, ZSCAN23, RP11-311B14.1, TAF13P2, EQTN, GLYATL1P2,
ZNF292, RP11-213G2.3, PCDHGB9P, RP11-248C1.3, RP11-10G15.4, ZNF33B, ENKUR, NSD1, CTC-303L1.1, ENPP7P10, B3GALNT1, VPS50, C11orf42, NPY1R, PHB1P13, SUMO2P16, CDCA4P1, GUSBP4, CHD7, SCAND3P1, RP11-15B24.3, RP11-266K4.1, ERCC6L2, GRIP1, RP11-335G20.7,
CRB1, RP3-415N12.1, RP11-573M3.3, RPL21P32, TAS2R46, RP11-20P5.2, ZNF718, PGAP1, STON1-GTF2A1L, RP1-283E3.4, TTC32, NBEA, TYW1B, ARHGEF26, ZXDC, GRM8, RP1-28C20.1, SATB1, AF131215.1, LINGO2, GNRHR, RP11-576C12.1, PTP4A1P6, NDUFB4P6, RP11-369K16.1,
ATP1B1P1, TAS2R31, ELF2, TAS2R14, GS1-165B14.2, AC073109.2, SPINK7, FUT9, FUT4, PSAPL1, PTPRG, RP11-46A10.6, AC140076.1, FRAT1, RBBP4P2, CNTRL, RP11-87N24.1, ZNF322, ATP6V1G1P4, SNRPGP18, SMARCAD1, RPL7L1P8, RP11-142C4.4, PTCHD3P2, PRTFDC1

Transcription factor: ZNF572 (zinc finger protein 572)
